Organism: Saccharomyces cerevisiae S288C
Source: Gene Ontology annotations
Aspect: cellular component
Evidence codes: IBA biological aspect of ancestor; IDA direct assay; IGI genetic interaction; IMP mutant phenotype; IPI physical interaction; ISS sequence or structural similarity

Genes annotated directly (7):
- SDH1: part of, IMP PMID:24954416; IPI PMID:8120006; IDA PMID:9822678; IBA
- SDH2: part of, IMP PMID:24954416; IPI PMID:8120006; IDA PMID:9822678
- SDH3: part of, IDA PMID:22152483; IPI PMID:8120006; IDA PMID:9822678; IBA
- SDH4: part of, IDA PMID:8120006; IPI PMID:8120006; ISS; IBA
- SDH9: part of, IBA
- SHH3 (protein SHH3): part of, IBA
- SHH4 (protein SHH4): part of, IGI with SDH4 PMID:25328978; IBA

GO term: respiratory chain complex II (succinate dehydrogenase)
A part of the respiratory chain, containing the four polypeptide subunits of succinate dehydrogenase, flavin-adenine dinucleotide and iron-sulfur. Catalyzes the oxidation of succinate by ubiquinone. Connects the TCA cycle with the respiratory chain.
Identifier: GO:0045273
Parent terms: is a membrane protein complex; is a respiratory chain complex; is a oxidoreductase complex
